Organism: Homo sapiens
Source: Probes & Drugs

Targets (5):
- AMPC: biochemical pActivity 4.05
- LMNA (lamin A/C): biochemical pActivity 5.2
- MAPK1 (mitogen-activated protein kinase 1): biochemical pActivity 4.55
- KMT2A (lysine methyltransferase 2A): biochemical pActivity 4.45
- MEN1 (menin 1): biochemical pActivity 4.45

Compound: WAY-278714
